# ADP-ribose diphosphatase activity

Organism: Homo sapiens
Source: miEAA, miRPathDB GO Molecular function mature

microRNAs (1):
hsa-miR-1224-3p
